Organism: Mus musculus
Source: miEAA, miRTarBase mature

microRNAs (1):
mmu-miR-124-3p

microRNA set: Pnpla2
